Organism: Caenorhabditis elegans
Source: WormEnrichr library GO Cellular Component 2018
Set type: genes annotated to a Gene Ontology cellular component

Genes (14):
F10E9.4, rpac-19, rpac-40, rpb-10, rpb-11, rpb-3, rpb-5, rpb-6, rpb-7, rpb-9, rpc-11, rpc-25, rpoa-12, rpom-1

Gene set: DNA-directed RNA polymerase complex (GO:0000428)
